Set: PRPF31
Species: Homo sapiens
Database: Enrichr library BioPlex 2017
Set type: proteins that physically interact with the named protein or belong to its complex
Resource: http://bioplex.hms.harvard.edu/

Genes (18):
- ARIH1 (ariadne RBR E3 ubiquitin protein ligase 1)
- FBRS (fibrosin)
- LSM5 (LSM5 homolog, U6 small nuclear RNA and mRNA degradation associated)
- LSM6 (LSM6 homolog, U6 small nuclear RNA and mRNA degradation associated)
- MEPCE (methylphosphate capping enzyme)
- MTHFR (methylenetetrahydrofolate reductase)
- PRPF3 (pre-mRNA processing factor 3)
- PRPF4 (pre-mRNA splicing tri-snRNP complex factor PRPF4)
- SART3 (spliceosome associated factor 3, U4/U6 recycling protein)
- SNRPE (small nuclear ribonucleoprotein polypeptide E)
- SNRPF (small nuclear ribonucleoprotein polypeptide F)
- SNRPG (small nuclear ribonucleoprotein polypeptide G)
- SNRPN (small nuclear ribonucleoprotein polypeptide N)
- SUFU (SUFU negative regulator of hedgehog signaling)
- TUT1 (terminal uridylyl transferase 1, U6 snRNA-specific)
- UTP25 (UTP25 small subunit processome component)
- WBP4 (WW domain binding protein 4)
- ZNF622 (zinc finger protein 622)
